Organism: Macaca mulatta
Source: Gene Ontology annotations
Aspect: molecular function
Evidence codes: IBA biological aspect of ancestor; IEA electronic annotation

Genes annotated directly (2):
- SLC6A2 (solute carrier family 6 member 2): enables, IEA; IBA
- SLC6A3 (solute carrier family 6 member 3): enables, IEA

GO term: dopamine:sodium symporter activity
Enables the transfer of a solute or solutes from one side of a membrane to the other according to the reaction: dopamine(out) + Na+(out) + Cl-(out)= dopamine(in) + Na+(in) + Cl-(in).
Identifier: GO:0005330
Synonyms: dopamine transmembrane transporter activity; dopamine:sodium:chloride symporter activity; sodium/dopamine symporter activity
Parent terms: is a monoamine transmembrane transporter activity; is a sodium:chloride symporter activity
